Generalized hirsutism
Homo sapiens, Human Phenotype Ontology gene annotations

Abnormally increased hair growth over much of the entire body.

Identifier: HP:0002230
Synonyms: Excessive hairiness over body; Generalised hirsutism
Parent terms: is a Hirsutism

Genes with this phenotype in their diseases (89):
- ABCA5 (ATP binding cassette subfamily A member 5): Gingival fibromatosis-hypertrichosis syndrome (ORPHA:2026, very frequent)
- ABCC9 (ATP binding cassette subfamily C member 9): Cantú syndrome (ORPHA:1517, very frequent)
- AIP (AHR interacting HSP90 co-chaperone): Acromegaly (ORPHA:963, frequent)
- AKT1 (AKT serine/threonine kinase 1): Proteus syndrome (ORPHA:744, occasional)
- ARL6 (ARF like GTPase 6): Bardet-Biedl syndrome (ORPHA:110, occasional)
- ARX (aristaless related homeobox): Corpus callosum agenesis-abnormal genitalia syndrome (ORPHA:2508, frequent)
- BBIP1 (BBSome interacting protein 1): Bardet-Biedl syndrome (ORPHA:110, occasional)
- BBS1 (Bardet-Biedl syndrome 1): Bardet-Biedl syndrome (ORPHA:110, occasional)
- BBS10 (Bardet-Biedl syndrome 10): Bardet-Biedl syndrome (ORPHA:110, occasional)
- BBS12 (Bardet-Biedl syndrome 12): Bardet-Biedl syndrome (ORPHA:110, occasional)
- BBS2 (Bardet-Biedl syndrome 2): Bardet-Biedl syndrome (ORPHA:110, occasional)
- BBS4 (Bardet-Biedl syndrome 4): Bardet-Biedl syndrome (ORPHA:110, occasional)
- BBS5 (Bardet-Biedl syndrome 5): Bardet-Biedl syndrome (ORPHA:110, occasional)
- BBS7 (Bardet-Biedl syndrome 7): Bardet-Biedl syndrome (ORPHA:110, occasional)
- BBS9 (Bardet-Biedl syndrome 9): Bardet-Biedl syndrome (ORPHA:110, occasional)
- BMP1 (bone morphogenetic protein 1): osteogenesis imperfecta type 13 (OMIM:614856, 1/2)
- BRD4 (bromodomain containing 4): Cornelia de Lange syndrome (ORPHA:199, very frequent)
- BSCL2 (BSCL2 lipid droplet biogenesis associated, seipin): Progressive encephalopathy-severe neurodegeneration-lipodystrophy syndrome (ORPHA:363400, occasional)
- CASZ1 (castor zinc finger 1): 1p36 deletion syndrome (ORPHA:1606, occasional)
- CEP19 (centrosomal protein 19): Bardet-Biedl syndrome (ORPHA:110, occasional)
- CEP290 (centrosomal protein 290): Bardet-Biedl syndrome (ORPHA:110, occasional)
- CFAP418 (cilia and flagella associated protein 418): Bardet-Biedl syndrome (ORPHA:110, occasional)
- CTSC (cathepsin C): Papillon-Lefèvre syndrome (ORPHA:678, occasional)
- CYP19A1 (cytochrome P450 family 19 subfamily A member 1): Aromatase deficiency (ORPHA:91, frequent)
- ELMO2 (engulfment and cell motility 2): Ramon syndrome (ORPHA:3019, frequent)
- GABRD (gamma-aminobutyric acid type A receptor subunit delta): 1p36 deletion syndrome (ORPHA:1606, occasional)
- GJA1 (gap junction protein alpha 1): Erythrokeratodermia variabilis (ORPHA:317, occasional)
- GJB3 (gap junction protein beta 3): Erythrokeratodermia variabilis (ORPHA:317, occasional)
- GJB4 (gap junction protein beta 4): Erythrokeratodermia variabilis (ORPHA:317, occasional)
- GNE (glucosamine (UDP-N-acetyl)-2-epimerase/N-acetylmannosamine kinase): sialuria (OMIM:269921)
- GPR101 (G protein-coupled receptor 101): Acromegaly (ORPHA:963, frequent)
- HDAC8 (histone deacetylase 8): Cornelia de Lange syndrome (ORPHA:199, very frequent)
- HSPG2 (heparan sulfate proteoglycan 2): 1p36 deletion syndrome (ORPHA:1606, occasional); Schwartz-Jampel syndrome type 1 (OMIM:255800); Schwartz-Jampel syndrome (ORPHA:800, occasional)
- IDUA (alpha-L-iduronidase): Hurler syndrome (ORPHA:93473, very frequent); Hurler-Scheie syndrome (ORPHA:93476, occasional)
- IFT172 (intraflagellar transport 172): Bardet-Biedl syndrome (ORPHA:110, occasional)
- IFT27 (intraflagellar transport 27): Bardet-Biedl syndrome (ORPHA:110, occasional)
- IFT74 (intraflagellar transport 74): Bardet-Biedl syndrome (ORPHA:110, occasional)
- INSR (insulin receptor): Insulin-resistance syndrome type A (ORPHA:2297, very frequent)
- IRF6 (interferon regulatory factor 6): Autosomal dominant popliteal pterygium syndrome (ORPHA:1300, very frequent)
- KCNAB2 (potassium voltage-gated channel subfamily A regulatory beta subunit 2): 1p36 deletion syndrome (ORPHA:1606, occasional)
- KCNJ8 (potassium inwardly rectifying channel subfamily J member 8): Cantú syndrome (ORPHA:1517, very frequent)
- KDSR (3-ketodihydrosphingosine reductase): Erythrokeratodermia variabilis (ORPHA:317, occasional)
- KMT2A (lysine methyltransferase 2A): Wiedemann-Steiner syndrome (OMIM:605130, 5/5); Wiedemann-Steiner syndrome (ORPHA:319182, occasional)
- LMNA (lamin A/C): Autosomal semi-dominant severe lipodystrophic laminopathy (ORPHA:280365, occasional); Familial partial lipodystrophy, Dunnigan type (ORPHA:2348, occasional)
- LMNB2 (lamin B2): Acquired partial lipodystrophy (ORPHA:79087, occasional)
- LUZP1 (leucine zipper protein 1): 1p36 deletion syndrome (ORPHA:1606, occasional)
- LZTFL1 (leucine zipper transcription factor like 1): Bardet-Biedl syndrome (ORPHA:110, occasional)
- MAPK1 (mitogen-activated protein kinase 1): Noonan syndrome 13 (OMIM:619087, 1/7)
- MAPRE2 (microtubule associated protein RP/EB family member 2): Multiple benign circumferential skin creases on limbs (ORPHA:2505, occasional)
- MAU2 (MAU2 sister chromatid cohesion factor): Cornelia de Lange syndrome (ORPHA:199, very frequent)
- MBD5 (methyl-CpG binding domain protein 5): 2q23.1 microdeletion syndrome (ORPHA:228402, frequent)
- MKKS (MKKS centrosomal shuttling protein): Bardet-Biedl syndrome (ORPHA:110, occasional)
- MKS1 (MKS transition zone complex subunit 1): Bardet-Biedl syndrome (ORPHA:110, occasional)
- MMP23B (matrix metallopeptidase 23B): 1p36 deletion syndrome (ORPHA:1606, occasional)
- NFIX (nuclear factor I X): Marshall-Smith syndrome (ORPHA:561, frequent)
- NIPBL (NIPBL cohesin loading factor): Cornelia de Lange syndrome (ORPHA:199, very frequent)
- NOTCH2 (notch receptor 2): Hajdu-Cheney syndrome (ORPHA:955, frequent)
- NPHP1 (nephrocystin 1): Bardet-Biedl syndrome (ORPHA:110, occasional)
- PDPN (podoplanin): 1p36 deletion syndrome (ORPHA:1606, occasional)
- PEPD (peptidase D): Prolidase deficiency (ORPHA:742, frequent)
- PPARG (peroxisome proliferator activated receptor gamma): PPARG-related familial partial lipodystrophy (ORPHA:79083, occasional)
- PRDM16 (PR/SET domain 16): 1p36 deletion syndrome (ORPHA:1606, occasional)
- PRKCZ (protein kinase C zeta): 1p36 deletion syndrome (ORPHA:1606, occasional)
- PRKG2 (protein kinase cGMP-dependent 2): acromesomelic dysplasia 4 (OMIM:619636, 1/2)
- RAB18 (RAB18, member RAS oncogene family): Micro syndrome (ORPHA:2510, frequent)
- RAB3GAP1 (RAB3 GTPase activating protein catalytic subunit 1): Micro syndrome (ORPHA:2510, frequent)
- RAB3GAP2 (RAB3 GTPase activating non-catalytic protein subunit 2): Micro syndrome (ORPHA:2510, frequent)
- RAD21 (RAD21 cohesin complex component): Cornelia de Lange syndrome (ORPHA:199, very frequent)
- RERE (arginine-glutamic acid dipeptide repeats): 1p36 deletion syndrome (ORPHA:1606, occasional)
- SCAPER (S-phase cyclin A associated protein in the ER): Bardet-Biedl syndrome (ORPHA:110, occasional)
- SCLT1 (sodium channel and clathrin linker 1): Bardet-Biedl syndrome (ORPHA:110, occasional)
- SDCCAG8 (SHH signaling and ciliogenesis regulator SDCCAG8): Bardet-Biedl syndrome (ORPHA:110, occasional)
- SKI (SKI proto-oncogene): 1p36 deletion syndrome (ORPHA:1606, occasional)
- SLC25A12 (solute carrier family 25 member 12): developmental and epileptic encephalopathy, 39 (OMIM:612949, 1/2)
- SLC25A24 (solute carrier family 25 member 24): Gorlin-Chaudhry-Moss syndrome (ORPHA:2095, very frequent); Progeroid syndrome, Petty type (ORPHA:2963, very frequent)
- SMC1A (structural maintenance of chromosomes 1A): Cornelia de Lange syndrome (ORPHA:199, very frequent)
- SMC3 (structural maintenance of chromosomes 3): Cornelia de Lange syndrome (ORPHA:199, very frequent)
- SMO (smoothened, frizzled class receptor): Curry-Jones syndrome (ORPHA:1553, frequent)
- SPEN (spen family transcriptional repressor): 1p36 deletion syndrome (ORPHA:1606, occasional)
- SUCLA2 (succinate-CoA ligase ADP-forming subunit beta): Mitochondrial DNA depletion syndrome, encephalomyopathic form with methylmalonic aciduria (ORPHA:1933, very frequent)
- TBC1D20 (TBC1 domain family member 20): Micro syndrome (ORPHA:2510, frequent)
- TRIM32 (tripartite motif containing 32): Bardet-Biedl syndrome (ORPHA:110, occasional)
- TTC8 (tetratricopeptide repeat domain 8): Bardet-Biedl syndrome (ORPHA:110, occasional)
- TUBB (tubulin beta class I): Multiple benign circumferential skin creases on limbs (ORPHA:2505, occasional)
- TWIST1 (twist family bHLH transcription factor 1): Sweeney-Cox syndrome (OMIM:617746, 1/2)
- TWIST2 (twist family bHLH transcription factor 2): Barber-Say syndrome (ORPHA:1231, very frequent)
- UBE2A (ubiquitin conjugating enzyme E2 A): X-linked intellectual disability, Nascimento type (ORPHA:163956, frequent)
- UBE4B (ubiquitination factor E4B): 1p36 deletion syndrome (ORPHA:1606, occasional)
- WDPCP (WD repeat containing planar cell polarity effector): Bardet-Biedl syndrome (ORPHA:110, occasional)
